Organism: Homo sapiens
Source: GeneSigDB
Tissue: Leukemia
Study organism: Human
Platform: affy_U133Plus2
Source paper: PMID 19171880, TableS31

Genes (16):
- CTNNA1 (catenin alpha 1)
- DLC1 (DLC1 Rho GTPase activating protein)
- TNS3 (tensin 3)
- HSPB1 (heat shock protein family B (small) member 1)
- NDFIP1 (Nedd4 family interacting protein 1)
- SUCLG2 (succinate-CoA ligase GDP-forming subunit beta)
- SVOPL (SVOP like)
- MARVELD1 (MARVEL domain containing 1)
- UMODL1 (uromodulin like 1)
- RAB13 (RAB13, member RAS oncogene family)
- UGT2B28 (UDP glucuronosyltransferase family 2 member B28)
- SHD (Src homology 2 domain containing transforming protein D)
- SFXN3 (sideroflexin 3)
- CEBPA (CCAAT enhancer binding protein alpha)
- LRRC28 (leucine rich repeat containing 28)
- RAB34 (RAB34, member RAS oncogene family)

Signature: Leukemia_Wouters09_19genes_DoubleMutation
TableS3 21-probe set signature for CEBPA double-mutation in the context of the entire AML cohort
